GO term: muscle attachment
Species: Danio rerio
Database: Gene Ontology annotations
Description: The developmental process in which a skeletal muscle attaches to its target (such as bone or body wall).
Identifier: GO:0016203
Parent terms: is a multicellular organismal process; part of skeletal muscle organ development
Aspect: biological process
Evidence codes: IGI genetic interaction; IMP mutant phenotype

Genes annotated directly (6):
- cemip2 (cell migration inducing hyaluronidase 2): acts upstream of or within, IMP PMID:27471259
- dnajb6b (DnaJ heat shock protein family (Hsp40) member B6b): acts upstream of or within, IMP PMID:22366786
- itga7 (integrin subunit alpha 7): acts upstream of or within, IMP PMID:18436206; IGI with ZFIN:ZDB-MRPHLNO-080930-1, ZFIN:ZDB-MRPHLNO-140115-7 PMID:24131632
- lama2 (laminin subunit alpha 2): acts upstream of or within, IGI with ZFIN:ZDB-GENO-070608-1, ZFIN:ZDB-GENO-080130-1 PMID:22859503; IGI with ZFIN:ZDB-GENO-070608-1, ZFIN:ZDB-GENO-091008-3 PMID:22859503; IGI with ZFIN:ZDB-GENO-070608-1, ZFIN:ZDB-GENO-100507-10 PMID:22859503; IGI with ZFIN:ZDB-GENO-070608-1, ZFIN:ZDB-MRPHLNO-060119-6 PMID:22859503; 1 more
- lamb2 (laminin subunit beta 2): acts upstream of or within, IMP PMID:19736328
- postnb (periostin, osteoblast specific factor b): acts upstream of or within, IMP PMID:15013807
